# R3stL

Organism: Caenorhabditis elegans
Source: WormBase anatomy annotations

Post-embryonic cell of pedigree V6L.papppapp, male sensory rays, structural cell.

Genes expressed here (9):
- chn-1 (E3 ubiquitin-protein ligase CHIP): uncertain, WBPaper00006537
- eff-1 (Protein kinase domain-containing protein): uncertain, WBPaper00005122
- hsp-43 (SHSP domain-containing protein): uncertain, WBPaper00004387
- mab-7 (Protein male abnormal 7): WBPaper00031131
- plx-2 (Plexin-2): WBPaper00006490
- ram-5 (ZP domain-containing protein): WBPaper00004197
- rcan-1 (Calcipressin-like protein): uncertain, WBPaper00005829
- sin-3 (Paired amphipathic helix protein sin-3): WBPaper00029394
- unc-130 (Forkhead box protein unc-130): WBPaper00004380

Genes expressed here: uncertain, WBPaper00013489 (13):
AH6.3, aptf-4, ceh-48, ces-2, cwp-1, cwp-2, cwp-3, cwp-4, egl-46, hlh-10, srw-140, tbb-4, twk-9

Identifier: WBbt:0004032
Synonyms: V6L.papppapp
Parent terms: is a post-embryonic cell; is a ray structural cell; part of ray 3 left
